# rheumatic heart disease

Organism: Homo sapiens
Source: Alliance of Genome Resources disease annotations
Evidence codes: IAGP association of genotype and phenotype; IEA electronic annotation; IEP expression pattern

A heart valve disease that is characterized by repeated inflammation with fibrinous repair caused by an autoimmune reaction to Group A beta-hemolytic streptococci (GAS) that results in valvular damage. The cardinal anatomic changes of the valve include leaflet thickening, commissural fusion, and shortening and thickening of the tendinous cords.

Associated genes (20):
- SOCS1 (suppressor of cytokine signaling 1): marker via orthology, IEA based on Socs1 (Rno)
- CD209 (CD209 molecule): marker, IEP PMID:30261069
- MMP9 (matrix metallopeptidase 9): marker, IEP PMID:16406300
- HLA-DQB1 (major histocompatibility complex, class II, DQ beta 1): implicated, IAGP PMID:17578051
- MIR155 (microRNA 155): implicated via orthology, IEA based on Mir155 (Rno)
- ACTA2 (actin alpha 2, smooth muscle): marker via orthology, IEA based on Acta2 (Rno)
- COL3A1 (collagen type III alpha 1 chain): marker via orthology, IEA based on Col3a1 (Rno)
- GAPDH (glyceraldehyde-3-phosphate dehydrogenase): marker via orthology, IEA based on Gapdh (Rno)
- BAX (BCL2 associated X, apoptosis regulator): marker via orthology, IEA based on Bax (Rno)
- IGF1 (insulin like growth factor 1): marker, IEP PMID:16406300
- CD36 (CD36 molecule (CD36 blood group)): marker, IEP PMID:16741676
- LEF1 (lymphoid enhancer binding factor 1): marker via orthology, IEA based on Lef1 (Rno)
- HLA-DRB1 (major histocompatibility complex, class II, DR beta 1): implicated, IAGP PMID:17578051; IAGP PMID:16426242
- TWIST1 (twist family bHLH transcription factor 1): marker via orthology, IEA based on Twist1 (Rno)
- SNAI1 (snail family transcriptional repressor 1): marker via orthology, IEA based on Snai1 (Rno)
- INHBA (inhibin subunit beta A): marker via orthology, IEA based on Inhba (Rno)
- ZEB2 (zinc finger E-box binding homeobox 2): marker via orthology, IEA based on Zeb2 (Rno)
- ZEB1 (zinc finger E-box binding homeobox 1): marker via orthology, IEA based on Zeb1 (Rno)
- COL1A1 (collagen type I alpha 1 chain): marker via orthology, IEA based on Col1a1 (Rno)
- HLA-DQA1 (major histocompatibility complex, class II, DQ alpha 1): implicated, IAGP PMID:17559688; IAGP PMID:29029143

Shown not to apply (1):
- IL10 (interleukin 10): not implicated, IAGP PMID:16043936

Further genes annotated to more specific terms (4):
GSN, ICAM1, SELE, VCAM1

Identifier: DOID:0050827
Synonyms: Bouillaud's Disease; Bouillaud disease; Bouillauds Disease; rheumatic carditis; rheumatic heart diseases
Parent terms: is a rheumatic fever; is a heart valve disease
Child terms with annotated genes: rheumatic myocarditis (4)
